Phenotype: Vascular dilatation
Species: Homo sapiens
Database: Human Phenotype Ontology gene annotations
Description: An abnormal increase in the diameter of an artery or vein, either as a diffuse dilatation or as a localized, sac-like outpouching of the vessel wall (aneurysm).
Identifier: HP:0002617
Synonyms: Aneurysmal dilatation; Wider than typical opening or gap
Parent terms: is a Abnormal blood vessel morphology
Child terms with annotated genes: Dilatation of an abdominal artery (4); Aortic aneurysm (178); Dilatation of the cerebral artery (58); Coronary artery aneurysm (8); Pseudoaneurysm (2); Brachiocephalic artery aneurysm (1)

Genes with this phenotype in their diseases (46):
- ACTA2 (actin alpha 2, smooth muscle): multisystemic smooth muscle dysfunction syndrome (OMIM:613834)
- ALG8 (ALG8 alpha-1,3-glucosyltransferase): Isolated polycystic liver disease (ORPHA:2924, occasional)
- ATP7A (ATPase copper transporting alpha): Occipital horn syndrome (ORPHA:198, frequent); Menkes disease (ORPHA:565, very frequent)
- BRAF (B-Raf proto-oncogene, serine/threonine kinase): Noonan syndrome with multiple lentigines (ORPHA:500, occasional)
- CAVIN1 (caveolae associated protein 1): congenital generalized lipodystrophy type 4 (OMIM:613327)
- COL3A1 (collagen type III alpha 1 chain): polymicrogyria with or without vascular-type Ehlers-Danlos syndrome (OMIM:618343)
- CRB2 (crumbs cell polarity complex component 2): ventriculomegaly-cystic kidney disease (OMIM:219730)
- EFEMP2 (EGF-like fibulin extracellular matrix protein 2): Autosomal recessive cutis laxa type 1 (ORPHA:90349, occasional)
- EPHB4 (EPH receptor B4): Vein of Galen malformation (ORPHA:1053, frequent)
- FBLN5 (fibulin 5): Autosomal recessive cutis laxa type 1 (ORPHA:90349, occasional)
- HLA-B (major histocompatibility complex, class I, B): Takayasu arteritis (ORPHA:3287, very frequent)
- IL12B (interleukin 12B): Takayasu arteritis (ORPHA:3287, very frequent)
- IPO8 (importin 8): Loeys-Dietz syndrome (ORPHA:60030, very frequent)
- LRP5 (LDL receptor related protein 5): Isolated polycystic liver disease (ORPHA:2924, occasional)
- LTBP1 (latent transforming growth factor beta binding protein 1): Autosomal recessive cutis laxa type 1 (ORPHA:90349, occasional)
- LTBP4 (latent transforming growth factor beta binding protein 4): cutis laxa with severe pulmonary, gastrointestinal and urinary anomalies (OMIM:613177)
- MKS1 (MKS transition zone complex subunit 1): Meckel syndrome, type 1 (OMIM:249000)
- MLX (MAX dimerization protein MLX): Takayasu arteritis (ORPHA:3287, very frequent)
- MNX1 (motor neuron and pancreas homeobox 1): Currarino triad (OMIM:176450)
- NOTCH3 (notch receptor 3): autosomal recessive cerebral arteriopathy with subcortical infarcts and leukoencephalopathy 1 (OMIM:621295, 1/1)
- NPPA (natriuretic peptide A): atrial standstill 2 (OMIM:615745)
- OFD1 (OFD1 centriole and centriolar satellite protein): orofaciodigital syndrome I (OMIM:311200); Orofaciodigital syndrome type 1 (ORPHA:2750, occasional)
- PAM16 (presequence translocase associated motor 16): autosomal recessive spondylometaphyseal dysplasia, Megarbane type (OMIM:613320)
- PBX1 (PBX homeobox 1): congenital anomalies of kidney and urinary tract syndrome with or without hearing loss, abnormal ears, or developmental delay (OMIM:617641)
- PCNT (pericentrin): Microcephalic osteodysplastic primordial dwarfism type II (ORPHA:2637, occasional)
- PEX12 (peroxisomal biogenesis factor 12): peroxisome biogenesis disorder 3A (Zellweger) (OMIM:614859)
- PLOD1 (procollagen-lysine,2-oxoglutarate 5-dioxygenase 1): Kyphoscoliotic Ehlers-Danlos syndrome due to lysyl hydroxylase 1 deficiency (ORPHA:1900, occasional)
- PRKAR1A (protein kinase cAMP-dependent type I regulatory subunit alpha): Familial atrial myxoma (ORPHA:615, very rare)
- PRKCSH (PRKCSH beta subunit of glucosidase II): Isolated polycystic liver disease (ORPHA:2924, occasional)
- PTPN11 (protein tyrosine phosphatase non-receptor type 11): Noonan syndrome with multiple lentigines (ORPHA:500, occasional)
- RAF1 (Raf-1 proto-oncogene, serine/threonine kinase): Noonan syndrome with multiple lentigines (ORPHA:500, occasional)
- RASA1 (RAS p21 protein activator 1): Parkes Weber syndrome (ORPHA:90307, frequent)
- SALL4 (spalt like transcription factor 4): Duane-radial ray syndrome (OMIM:607323)
- SEC63 (SEC63 protein translocation regulator): Isolated polycystic liver disease (ORPHA:2924, occasional)
- SLC2A10 (solute carrier family 2 member 10): Arterial tortuosity syndrome (ORPHA:3342, very frequent)
- SMAD2 (SMAD family member 2): Loeys-Dietz syndrome (ORPHA:60030, very frequent)
- SMAD3 (SMAD family member 3): Aneurysm-osteoarthritis syndrome (ORPHA:284984, very frequent); Loeys-Dietz syndrome (ORPHA:60030, very frequent)
- SOX10 (SRY-box transcription factor 10): Waardenburg syndrome type 2E (OMIM:611584)
- STAT3 (signal transducer and activator of transcription 3): Autosomal dominant hyper-IgE syndrome due to STAT3 deficiency (ORPHA:2314, occasional)
- TGFB2 (transforming growth factor beta 2): Loeys-Dietz syndrome (ORPHA:60030, very frequent)
- TGFB3 (transforming growth factor beta 3): Loeys-Dietz syndrome (ORPHA:60030, very frequent)
- TGFBR1 (transforming growth factor beta receptor 1): Loeys-Dietz syndrome (ORPHA:60030, very frequent)
- TGFBR2 (transforming growth factor beta receptor 2): Loeys-Dietz syndrome (ORPHA:60030, very frequent)
- TMEM67 (transmembrane protein 67): COACH syndrome 1 (OMIM:216360)
- UBR1 (ubiquitin protein ligase E3 component n-recognin 1): Johanson-Blizzard syndrome (OMIM:243800)
- WDR19 (WD repeat domain 19): Senior-Loken syndrome 8 (OMIM:616307)

Genes in whose patients this phenotype was looked for and not seen (1):
- KLHL20 : neurodevelopmental disorder with early-onset seizures, facial dysmorphism, and behavioral abnormalities (OMIM:621390, 0/12)

Further genes annotated to more specific terms (181):
LDLR, SPEN, PLOD3, SLC25A24, DNAJC30, KANSL1, THSD4, BRF1, P4HA2, MFAP5, NF1, NSMCE2, METTL27, B3GALT6, TPM2, ERCC8, HGD, PRKG1, CYP11B2, HEY2, GGCX, APOA1, IFT140, TONSL, PAN2,
ABCG8, FLNB, GJA5, PRKCZ, SPECC1L, THBS2, GANAB, TREX1, NPR3, RNU7-1, TMEM270, NEK8, EIF4H, EMILIN1, B3GAT3, NKAP, PTEN, TAF4, SPTBN1, BUD23, LSM11, COL1A1, PKD1, SAMHD1, ADAR,
CHD7, ELN, MYLK, DPH5, GTF2IRD2, NEDD4L, MAT2A, PTPN22, GTF2IRD1, ERCC6, FKBP6, ALDH18A1, COL5A1, ARF1, CHRNG, POLR1A, TNNT2, VPS37D, ATP6V1A, MAPK1, ERMARD, BAZ1B, LYN, MAP1B, SEMA3E,
HSPG2, STX1A, LDLRAP1, FARSB, CYP11B1, TAB2, KLHL20, PDPN, CRKL, MMP23B, ROBO4, APC2, EXT2, TSC2, DNMT3A, ATP6V1E1, RERE, TBL2, LIMK1, LMNA, IFIH1, GAA, FLNA, NCF1, ARFGEF2,
RIN2, MYH11, PKD2, ATXN7L3, SKI, NOTCH1, GABRD, PCSK9, TGFBR3, BGN, ABCG5, C12orf57, CASZ1, NOD2, CLIP2, KCNH1, NODAL, AFF4, RNASEH2A, CHST3, KCNAB2, IFNG, BICC1, DHRS3, EXT1,
ABL1, CARS1, ALDH1A2, GATA5, MYH3, ADAMTS19, FBN1, GTF2I, TNXB, STAT1, PIGN, PPP1CB, COL1A2, UBE4B, ZFX, COL5A2, TMTC3, TSC1, PGM3, BCR, MID1, COL4A1, APOB, LOX, PDE11A,
PTBP1, TPM3, ATP2B1, THSD1, PRDM16, MYPN, RNASEH2B, LUZP1, RAI1, FMR1, GJA8, FBXO11, ALG5, ZMPSTE24, AEBP1, SMAD4, HLA-DRB1, ALG9, NSD1, NKX2-5, SMAD6, ANGPTL6, ENG, FBN2, FOXE3,
RNASEH2C, MED12, HNRNPK, RFC2, RAP1B, DNAJB11
